# multiple intestinal atresia

Organism: Homo sapiens
Source: Alliance of Genome Resources disease annotations
Evidence codes: IAGP association of genotype and phenotype

An intestinal disease characterized by the presence of numerous atresic segments in the small and large intestines that has material basis in homozygous or compound heterozygous mutation in the TTC7A gene on chromosome 2p21.

Associated genes (1):
- TTC7A (tetratricopeptide repeat domain 7A): implicated, IAGP

Identifier: DOID:14671
Synonyms: familial intestinal polyatresia syndrome; FIPA; gastrointestinal defects and immunodeficiency syndrome 1; GIDID1; MINAT; multiple gastrointestinal atresias
Parent terms: is a autosomal recessive disease; is a intestinal atresia; is a Gastrointestinal defects and immunodeficiency syndrome
